Organism: Homo sapiens
Source: Harmonizome dataset DisGeNET Gene-Disease Associations
Set type: disease
Association: gene-disease associations curated from genetic association studies
Measurement: genetic association by data aggregation from genome-wide association and other genetic association studies

Genes (83):
CD274, PTEN, LAD1, EZH2, WWC1, DNMT1, MAP2K1, FOXP3, RAP1A, ATP2C1, EPHB2, FUT4, SP1, CKAP2L, HDAC1, ATG12, SOX5, SKAP2, PIK3CD, MTSS1, TEAD4, ARHGEF1, RASGRP1, SIRT1, NOTCH1,
RASGRP2, ITGAM, SLC2A10, SOS1, CCL21, AKT1, RABGEF1, VIM, RAC2, VEGFA, CASP1, C5orf34, DLC1, HMGA2, SFRP1, DLD, VCAM1, KLRC4-KLRK1, SELE, UCN3, TERF2IP, TWIST1, TP53, TNFRSF8, FERMT3,
PIK3CB, COL4A5, EGFR, ITGAL, ENKUR, KLRK1, WNT5B, E2F3, FGF2, PIK3CG, CXCL8, KRAS, THBS1, RET, IL37, DDX3X, TUG1, COL17A1, ANKRD40CL, RASGRF1, PIK3CA, IL17A, NRXN2, HGF, ITGB2,
BIRC5, HOXA10, KDR, STK11, MAPK1, GOLM1, DECR1, AXL

Gene list: Leukocyte Adhesion Deficiency
OMIM mapping confirmed by DO. [SN]. (Human Disease Ontology, DOID_6612)
Link: https://www.disgenet.org/browser/0/1/0/C2748536
